syndromic X-linked intellectual disability Claes-Jensen type
Homo sapiens, Rat Genome Database disease ontology annotations

A syndromic X-linked intellectual disability characterized by severe intellectual deficit associated with variable clinical manifestations including spasticity, cryptorchidism, maxillary hypoplasia, alopecia areata, epilepsy, short stature, impaired speech and behavioral problems that has material basis in mutation in the KDM5C gene on chromosome Xp11.

Identifier: DOID:0060809
Synonyms: KDM5C-related condition; KDM5C-related disorder; MRXS16; MRXSCJ; MRXSJ; syndromic X-linked intellectual developmental disorder 16
Parent terms: is a syndromic X-linked intellectual disability; is a X-linked recessive disease
Evidence codes: EXP inferred from experiment; IAGP association of genotype and phenotype; ISS sequence or structural similarity

Genes annotated directly (3):
- DDX3X (DEAD-box helicase 3 X-linked): IAGP from ClinVar PMID:22722829
- FGD1 (FYVE, RhoGEF and PH domain containing 1): IAGP from ClinVar PMID:25741868
- KDM5C (lysine demethylase 5C): EXP from CTD; IAGP from ClinVar; IAGP from OMIM; 14 more
